Gene list: ZHX1
Species: Homo sapiens
Database: Harmonizome dataset Pathway Commons Protein-Protein Interactions
Description: zinc fingers and homeoboxes 1. The members of the zinc fingers and homeoboxes gene family are nuclear homodimeric transcriptional repressors that interact with the A subunit of nuclear factor-Y (NF-YA) and contain two C2H2-type zinc fingers and five homeobox DNA-binding domains. This gene encodes member 1 of this gene family. In addition to forming homodimers, this protein heterodimerizes with members 2 and 3 of the zinc fingers and homeoboxes family. Alternative splicing results in multiple transcript variants. Read-through transcription also exists between this gene and the downstream chromosome 8 open reading frame 76 (C8orf76) gene. [provided by RefSeq, Feb 2011] (NCBI Entrez Gene Database, 11244)
Link: http://www.ncbi.nlm.nih.gov/gene/11244
Set type: interacting protein
Association: protein-protein associations from low-throughput or high-throughput protein-protein interaction data
Measurement: association by data aggregation

Genes (58):
AKR1C3 AKT1 ATXN1 BARD1 BCL2L1 BHLHE40 BID CDK2 CHD3 CREB1 CSNK2A1 DDX39B DLST DNMT3B DYNLL1 EFNA2 ELAVL1 ELL GADD45A GNG11 GSK3B HSPE1 IDH1 LAMA4 LYAR
MPHOSPH6 NACA NFYA NR3C1 PAFAH1B3 PEX14 PIAS4 PIGC PNP PRPF40A PSMD11 SAT1 SERPINB9 SUMO1 SUMO2 TAL1 TALDO1 TARDBP TERF1 TNFRSF10C TOLLIP TP53 UBC UBE2I UTP3
VIM WDR33 XPO4 ZHX2 ZHX3 ZMYND11 ZNF33B ZYX
